PMC5974201-Data Sheet 1.XLS-Ageing Vs AD Up-Node2
Homo sapiens, Enrichr library Rummagene signatures

Study: PMC5974201
Set type: gene sets mined from supplementary tables of open-access papers
Resource: https://rummagene.com/

Labelled up (145):
ABL1, ACACB, ACTA1, ACTB, ADAM15, ADRB2, AGRP, AKAP13, AKR1C1, AKR1C2, AKR1C3, AKR1C4, AP1B1, AR, ARAF, ARHGAP22, ARHGDIB, ARRB1, ATF7IP, ATXN1, B2M, BCL2, BRD8, CALCRL, CAPN2,
CEBPB, CLDN5, CNBP, CSNK1D, CTBP2, CTCF, CTTN, CYFIP1, CYP1A2, CYP27A1, CYP4A11, CYP4A22, DDB1, EGFR, EHHADH, EIF3B, EIF6, ELF1, EP300, ERBB2, ESR1, FADS2, FAM107A, FN1, FOXO1,
FOXO3, FURIN, FXR1, FYN, GATA1, GJA1, GNB2, GRB2, HDAC1, HIPK1, HIPK2, HMGCS2, HNF4A, IAPP, ILK, IMPDH2, ITGA6, KHK, LASP1, LCK, MAPK3, MAX, MCM5, MYPN, NEBL,
NFKB1, NFKBIA, NHERF1, NPAS2, NR1H4, NR3C1, NUDT3, PAK4, PCNA, PIK3CA, PIK3R1, PIKFYVE, PLCG1, PLSCR1, PLTP, PPP2CB, PPP4C, PRKAR1A, PRKCA, PRKCD, PRKCE, PRKD2, PRPF40A, PTBP1, PTMA,
PXN, RAD21, RAMP1, RASA1, RBM17, RELA, RHOA, RIMS2, RPL11, RPL23A, RPS6, RPS6KA5, RXRA, RXRB, SELL, SF3A2, SH2B2, SMAD1, SMAD2, SMAD3, SMAD4, SMC1A, SOD2, SOX9, SP1,
STAG2, STK11, SUFU, TJP1, TNPO1, TP53, TRIP6, TTK, TYK2, UBC, UBE2L3, UBE2L5, UBR5, USP1, VAMP3, VIM, XPC, YBX1, ZBTB16, ZEB1
